Organism: Homo sapiens
Source: Harmonizome dataset GO Biological Process Annotations 2025
Set type: biological process
Association: gene-biological process associations from curated gene annotations
Measurement: association by literature curation

Genes (17):
- ROBO2 (roundabout guidance receptor 2)
- SLIT2 (slit guidance ligand 2)
- PKD1 (polycystin 1, transient receptor potential channel interacting)
- SALL1 (spalt like transcription factor 1)
- CER1 (cerberus 1, DAN family BMP antagonist)
- LHX1 (LIM homeobox 1)
- TCF21 (transcription factor 21)
- FGFR2 (fibroblast growth factor receptor 2)
- BMP7 (bone morphogenetic protein 7)
- PRKD2 (protein kinase D2)
- SIX1 (SIX homeobox 1)
- WNT11 (Wnt family member 11)
- BMP4 (bone morphogenetic protein 4)
- FOXC1 (forkhead box C1)
- OSR1 (odd-skipped related transcription factor 1)
- WT1 (WT1 transcription factor)
- NPNT (nephronectin)

Set: mesonephric tubule development
The progression of a mesonephric tubule over time, from its initial formation to the mature structure. A mesonephric tubule is an epithelial tube that is part of the mesonephros. (Gene Ontology, GO_0072164)
Link: http://amigo.geneontology.org/amigo/term/GO:0072164
